# regulation of DNA endoreduplication (GO:0032875)

Organism: Mus musculus
Source: miEAA, GO Annotations indirect mature

microRNAs (1):
- mmu-miR-15a-5p
